# autosomal dominant dystrophic epidermolysis bullosa

Organism: Mus musculus
Source: Alliance of Genome Resources disease annotations
Evidence codes: IEA electronic annotation; TAS traceable author statement

An epidermolysis bullosa dystrophica that is characterized by recurrent blistering at the level of the lamina densa secondary to minor trauma, limited to the nails, hands, feet, knees, and elbows, and has material basis in autosomal dominant inheritance of mutation in the COL7A1 gene, which encodes a protein that assists assembly of type VII collagen.

Associated genes (1):
- Col7a1 (collagen, type VII, alpha 1): implicated, TAS (Col7a1<em2Kepa>) PMID:34085701; TAS (Col7a1<em5Kepa>) PMID:34085701; TAS (Col7a1<em3Kepa>) PMID:34085701; 2 more | implicated via orthology, IEA based on COL7A1 (Hsa)

Identifier: DOID:0080224
Synonyms: albopapuloid dominant dystrophic EB; Cockayne Touraine disease; DDEB; EBDCT; epidermolysis bullosa, Cockayne Touraine type; epidermolysis bullosa dystrophica, AD
Parent terms: is a autosomal dominant disease; is a epidermolysis bullosa dystrophica
Child terms with annotated genes: epidermolysis bullosa with congenital localized absence of skin and deformity of nails (1)
